Organism: Homo sapiens
Source: miEAA, miRTarBase mature

microRNAs (19):
- hsa-miR-125a-3p
- hsa-miR-2278
- hsa-miR-29a-3p
- hsa-miR-29b-3p
- hsa-miR-29c-3p
- hsa-miR-3154
- hsa-miR-335-5p
- hsa-miR-3668
- hsa-miR-432-5p
- hsa-miR-4468
- hsa-miR-4677-3p
- hsa-miR-5682
- hsa-miR-6510-5p
- hsa-miR-6795-3p
- hsa-miR-6826-3p
- hsa-miR-6871-3p
- hsa-miR-6887-3p
- hsa-miR-767-5p
- hsa-miR-7974

microRNA set: P3H1
